microRNA set: protein tyrosine phosphatase activity (GO:0004725)
Species: Rattus norvegicus
Database: miEAA, GO Annotations indirect mature

microRNAs (10):
rno-miR-132-3p, rno-miR-144-3p, rno-miR-15b-5p, rno-miR-21-3p, rno-miR-21-5p, rno-miR-212-3p, rno-miR-216a-5p, rno-miR-26a-5p, rno-miR-26b-5p, rno-miR-351-5p
